Breast_Pothuri10_87genes
Homo sapiens, GeneSigDB

Supplemental Table S6.  Genes differentially expressed in ovarian surface epithelium and ovarian cancer compared to ovarian cystic epithleium.  \FC(S)\" refers to the fold-change in ovarian surface "

Tissue: Ovarian
Study organism: Human
Platform: affy_U133A
Source paper: PMID 20436685, ST6-11

Genes (87):
ADAR AKR1C2 AL928654.7 ALDH1A3 ALDH3B2 ANXA2 AP5Z1 APOOL ATP10B BLVRA BNIP3 BPGM CADM4 CDC42 CKMT1A CLDND1 CREB5 CSPG4 DCSTAMP DIPK1A DNAJB1 EDA GCNT1 GLUL GPAA1
GUK1 HABP4 HMCES HMOX2 HTATIP2 IFIT5 IFITM1 IFITM3 IFNA6 IKBKG IL13RA1 KLRC4 KPTN KRT19 KRT5 KRT8 LGALS3 LGALS3BP LMNA LRRFIP1 LRRN3 LY6E MAGEA2 MC2R MFAP3L
MFN2 MIR1226 MMP15 MR1 MUC7 MXRA5 MZF1 NAB1 NCR1 NFIB NLRP2 NSD1 NUCB1 OTUB2 PAX9 PGGT1B PTGER3 RASSF9 SEC62 SEMA3B SHC1 SHFL SIM1 SLC6A2 SQOR
STIMATE STX1A TBC1D30 TBC1D9B TCOF1 TMOD1 TRAPPC9 TSC22D2 UBB UPK3BL1 VSX1 ZNF394
